Set: TG(22:1(13Z)/22:1(13Z)/22:6(4Z,7Z,10Z,13Z,16Z,19Z))
Species: Homo sapiens
Database: Harmonizome dataset HMDB Metabolites of Enzymes
Link: http://www.hmdb.ca/metabolites/HMDB51644
Set type: metabolite
Association: protein-metabolite associations by manual literature curation
Measurement: association by literature curation

Genes (34):
- APOA1 (apolipoprotein A1)
- APOA4 (apolipoprotein A4)
- APOA5 (apolipoprotein A5)
- APOB (apolipoprotein B)
- APOC3 (apolipoprotein C3)
- APOE (apolipoprotein E)
- CD36 (CD36 molecule (CD36 blood group))
- CEL (carboxyl ester lipase)
- CES1 (carboxylesterase 1)
- CETP (cholesteryl ester transfer protein)
- CPT1A (carnitine palmitoyltransferase 1A)
- CPT1B (carnitine palmitoyltransferase 1B)
- CPT2 (carnitine palmitoyltransferase 2)
- DGAT1 (diacylglycerol O-acyltransferase 1)
- DGAT2 (diacylglycerol O-acyltransferase 2)
- LIPA (lipase A, lysosomal acid type)
- LIPC (lipase C, hepatic type)
- LIPE (lipase E, hormone sensitive type)
- LIPF (lipase F, gastric type)
- LIPG (lipase G, endothelial type)
- LPL (lipoprotein lipase)
- MGLL (monoglyceride lipase)
- MOGAT1 (monoacylglycerol O-acyltransferase 1)
- MOGAT2 (monoacylglycerol O-acyltransferase 2)
- MOGAT3 (monoacylglycerol O-acyltransferase 3)
- MTTP (microsomal triglyceride transfer protein)
- P4HB (prolyl 4-hydroxylase subunit beta)
- PLB1 (phospholipase B1)
- PNLIP (pancreatic lipase)
- PNLIPRP1 (pancreatic lipase related protein 1)
- PNLIPRP2 (pancreatic lipase related protein 2 (gene/pseudogene))
- PNPLA3 (patatin like domain 3, 1-acylglycerol-3-phosphate O-acyltransferase)
- PNPLA4 (patatin like domain 4, phospholipase and triacylglycerol lipase)
- SLC27A1 (solute carrier family 27 member 1)
